Organism: Drosophila melanogaster
Source: FlyEnrichr library GO Biological Process 2018
Set type: genes annotated to a Gene Ontology biological process

Genes (29):
- ago (archipelago)
- CG11779 (uncharacterized protein)
- CHES-1-like (Checkpoint suppressor 1-like)
- eIF1 (eukaryotic translation initiation factor 1)
- eIF2Bbeta (eukaryotic translation initiation factor 2B subunit beta)
- eIF2Bgamma (eukaryotic translation initiation factor 2B subunit gamma)
- Eip93F (Ecdysone-induced protein 93F)
- gig (gigas)
- Grp170 (Grp170 co-chaperone)
- Hph (HIF prolyl hydroxylase)
- Hr4 (Hormone receptor 4)
- IKKbeta (I-kappaB kinase beta)
- Letm1 (Leucine zipper and EF-hand containing transmembrane protein 1)
- MESR4 (Misexpression suppressor of ras 4)
- Mrtf (Myocardin-related transcription factor)
- msi (musashi)
- Phb1 (Prohibitin 1)
- Pmm2 (Phosphomannomutase type 2)
- Ptp61F (Protein tyrosine phosphatase 61F)
- SH3PX1 (SH3 and PX domain containing 1)
- sima (similar)
- Srlp (Spliceosome-ribosome linker protein)
- tgo (tango)
- Tim9b (Translocase of inner membrane 9b)
- Tom40 (Translocase of outer membrane 40)
- Tsc1 (Tsc1)
- Ulp1 (Ulp1)
- Upf1 (Upf1 RNA helicase)
- Vha68-1 (Vacuolar H[+] ATPase 68kD subunit 1)

Gene list: cellular response to hypoxia (GO:0071456)
